Ichthyosis
Homo sapiens, Human Protein Atlas

Genes (50):
- ABHD5 (abhydrolase domain containing 5, lysophosphatidic acid acyltransferase)
- CASP14 (caspase 14)
- ALOXE3 (arachidonate epidermal lipoxygenase 3)
- VPS33B (VPS33B late endosome and lysosome associated)
- KRT2 (keratin 2)
- SREBF1 (sterol regulatory element binding transcription factor 1)
- ELOVL1 (ELOVL fatty acid elongase 1)
- KRT1 (keratin 1)
- ERCC3 (ERCC excision repair 3, TFIIH core complex helicase subunit)
- KRT10 (keratin 10)
- SUMF1 (sulfatase modifying factor 1)
- AP1S1 (adaptor related protein complex 1 subunit sigma 1)
- PNPLA1 (patatin like domain 1, omega-hydroxyceramide transacylase)
- NIPAL4 (NIPA like domain containing 4)
- SNAP29 (synaptosome associated protein 29)
- LIPN (lipase family member N)
- KLK11 (kallikrein related peptidase 11)
- CLDN10 (claudin 10)
- ARSB (arylsulfatase B)
- ERCC2 (ERCC excision repair 2, TFIIH core complex helicase subunit)
- SPINK5 (serine peptidase inhibitor Kazal type 5)
- CYP4F22 (cytochrome P450 family 4 subfamily F member 22)
- PHYH (phytanoyl-CoA 2-hydroxylase)
- CSTA (cystatin A)
- TGM1 (transglutaminase 1)
- DBR1 (debranching RNA lariats 1)
- FLG (filaggrin)
- ST14 (ST14 transmembrane serine protease matriptase)
- LORICRIN (loricrin cornified envelope precursor protein)
- MBTPS2 (membrane bound transcription factor peptidase, site 2)
- ASPRV1 (aspartic peptidase retroviral like 1)
- NSDHL (NAD(P) dependent 3-beta-hydroxysteroid dehydrogenase NSDHL)
- CLDN1 (claudin 1)
- PIGL (phosphatidylinositol glycan anchor biosynthesis class L)
- EBP (EBP cholestenol delta-isomerase)
- ALOX12B (arachidonate 12-lipoxygenase, 12R type)
- SULT2B1 (sulfotransferase family 2B member 1)
- ARSA (arylsulfatase A)
- ALDH3A2 (aldehyde dehydrogenase 3 family member A2)
- SLC27A4 (solute carrier family 27 member 4)
- GTF2H5 (general transcription factor IIH subunit 5)
- GJB2 (gap junction protein beta 2)
- AP1B1 (adaptor related protein complex 1 subunit beta 1)
- ELOVL4 (ELOVL fatty acid elongase 4)
- ABCA12 (ATP binding cassette subfamily A member 12)
- SDR9C7 (short chain dehydrogenase/reductase family 9C member 7)
- GBA1 (glucosylceramidase beta 1)
- POMP (proteasome maturation protein)
- PEX7 (peroxisomal biogenesis factor 7)
- CERS3 (ceramide synthase 3)
